Compounds and their targets, DGIdb
Organism: Homo sapiens
Each line gives the genes, then the name.

EIF5A (TdgClinicalTrial) -> SNS01-T
ELANE (DTC) -> L-694458
ELANE (DTC) -> SYMPLOSTATIN 5
ELANE (TTD) -> FR167653
ELANE (TTD) -> Peptide analog 64
ELANE (TTD) -> Peptide analog 67
ELANE (TTD) -> Pyrimidinone derivative 4
ELANE (TTD) -> LONODELESTAT
ELANE (TTD) -> Tetra-hydro-triazolopyrimidine derivative 2
ELANE (TTD) -> BAY 85-8501
ELANE (TTD) -> 2-pyrazinone derivative 1
ELANE (TTD) -> 2-pyrazinone derivative 2
ELANE (TTD) -> 2-pyrazinone derivative 6
ELANE (TTD) -> 2-pyrazinone derivative 7
ELANE (TTD) -> 4-pyridone derivative 1
ELANE (TTD) -> Dihydropyrimidinone derivative 1
ELANE (TTD) -> Dihydropyrimidinone derivative 2
ELANE (TTD) -> Peptide analog 63
ELANE (TTD) -> Peptide analog 68
ELANE (TTD) -> Pyrimidine derivative 34
ELANE (TTD) -> 2-pyrazinone derivative 3
ELANE (TTD) -> 2-pyrazinone derivative 4
ELANE (TTD) -> 2-pyrazinone derivative 5
ELANE (TTD) -> Peptide analog 66
ELANE (TTD) -> Peptide analog 69
ELANE (TTD) -> AZD-9819
ELANE (TTD) -> L-694,458
ELANE (TTD) -> 4-pyridone derivative 2
ELANE (TTD) -> Hypersulfated disaccharide compound 1
ELANE (TTD) -> Peptide analog 65
ELANE (TTD) -> Tetra-hydro-pyrrolopyrimidinedione derivative 1
ELANE (TTD) -> Uracil derivative 1
ELANE (TTD); PRTN3 (TTD) -> TIPRELESTAT
ELANE (TdgClinicalTrial) -> ALPHA-1 PROTEINASE INHIBITOR
ELANE (TdgClinicalTrial); CELA1 (TTD) -> ERDOSTEINE
ELANE (TdgClinicalTrial); CELA2A (inhibitor; GuideToPharmacology); PRTN3 (TdgClinicalTrial) -> ELAFIN
ELANE (inhibitor; ChEMBL) -> .ALPHA.1-PROTEINASE INHIBITOR HUMAN
ELANE (inhibitor; ChEMBL, GuideToPharmacology) -> ALVELESTAT
ELANE (inhibitor; ChEMBL, TTD) -> DEPELESTAT
ELANE (inhibitor; GuideToPharmacology) -> BAY-678
